Set: regulation of metaphase/anaphase transition of meiotic cell cycle (GO:1902102)
Species: Caenorhabditis elegans
Database: WormEnrichr library Coexpression Predicted GO Biological Process 2018
Set type: genes predicted for the term from their co-expression with genes already linked to it

Genes (108):
hcp-1, puf-5, ddx-17, sep-1, pole-1, tlk-1, cpg-1, ima-1, ubr-5, rae-1, mre-11, phf-10, gon-14, ccr-4, zyg-9, mex-5, kin-4, pcn-1, uba-2, wve-1, npp-8, ran-1, gpd-1, meg-2, mes-1,
pie-1, icp-1, imb-2, hrde-1, top-2, hat-1, npp-5, puf-6, lex-1, isw-1, dsh-2, rad-51, ani-1, mcm-10, pig-1, dpy-28, scc-1, chin-1, lin-54, mcm-4, chk-1, him-1, npp-14, pold-1, sun-1,
zen-4, ced-3, abi-1, tba-1, mcd-1, fem-2, emb-5, daf-18, nasp-2, mex-1, glp-1, fzy-1, act-2, T19H12.2, unc-40, marc-3, npp-3, hsr-9, sup-17, drsh-1, xpo-1, par-4, mrp-4, efl-1, lin-35,
mlh-1, nmy-2, plk-1, ifet-1, npp-10, skp-1, pos-1, orc-1, crml-1, wee-1.3, apr-1, sin-3, oma-2, ima-2, cyb-1, meg-1, ulp-2, srgp-1, ergo-1, usip-1, cyk-4, cdk-2, sinh-1, ced-9, rga-3,
tim-1, rnr-1, tba-2, zwl-1, unc-71, dscc-1, mcm-7, gld-3
